Organism: Mus musculus
Source: Gene Ontology annotations
Aspect: molecular function
Evidence codes: IBA biological aspect of ancestor; IEA electronic annotation; IMP mutant phenotype; ISO sequence orthology; ISS sequence or structural similarity

Genes annotated directly (2):
- Setd3 (SET domain containing 3): enables, IMP PMID:30626964; IEA; IBA; ISO
- Mettl18 (methyltransferase like 18): enables, IEA; ISS; IBA; ISO

GO term: protein-L-histidine N-tele-methyltransferase activity
Catalysis of the reaction: L-histidyl-[protein] + S-adenosyl-L-methionine = N(tele)-methyl-L-histidyl-[protein] + S-adenosyl-L-homocysteine.
Identifier: GO:0018064
Synonyms: peptidyl-histidine N-methyltransferase activity
Parent terms: is a N-methyltransferase activity; is a protein methyltransferase activity; is a S-adenosylmethionine-dependent methyltransferase activity
